Set: arginine
Species: Homo sapiens
Database: Harmonizome dataset GeneRIF Biological Term Annotations
Set type: biological term
Association: gene-biological term associations from literature-supported statements describing functions of genes
Measurement: association by literature curation

Genes (293):
RET, THBS1, NFKB1, MIP, ATL1, DYRK1B, IGF1, PRMT6, SPIN1, RPS3, ALDOA, PRMT7, SLC3A2, AGPAT3, AKT1, SLC5A2, UGDH, SELE, CFL1, INSR, KHDRBS1, DDAH2, TP53BP1, POMGNT1, MYH7,
SLC1A1, SLC38A9, SOX2, PLG, RLN3, DEFA5, SOD1, MAP3K5, AIRE, SRSF10, AQP2, PTH, JUN, ACADM, TMPRSS11A, FRZB, KLRF1, MTMR2, SPHK1, ELAVL1, FOXO3, B3GAT1, FGF20, MOCS3, VCP,
LTA4H, PABPN1, KRT9, SRSF9, ORAI1, JAK3, MAPK3, PNPO, NDUFS2, CDKN1A, KCNQ1, TGFBI, RASA3, CTSB, AVPR1A, ASS1, INS, RNASE1, SYK, GJB1, PRKCA, GLRA1, PAH, GBGT1, CDA,
CTSC, MYC, SNRPD3, CDKN2A, GCM2, FBN1, SENP1, PHPT1, SELENOP, H4C16, APOA1, UHRF1, ARF6, HLA-A, DYSF, PON1, HLA-DQA1, SACS, CNBP, APLN, HDAC3, TNPO1, HNRNPK, MYOF, SMARCC1,
H4C14, TGFB1, KCNN3, SMNDC1, APOE, P2RY1, GLB1, F12, CREBBP, RB1, DNMT3A, CXCR4, AVP, NR0B2, SLC7A14, CNOT7, MPZ, CRTC2, TYMS, ABCG2, LEMD3, HSPB1, SLC44A2, NPPB, RNF187,
ZNF224, ABCB11, GCG, CBL, FGB, SRGAP2, MBL2, PPARGC1A, PRSS1, LTC4S, SULT1A1, MDM2, ARG1, HLA-DRB1, PILRA, KCNJ12, PRDM1, G6PD, PER1, PADI4, FCGR2A, ASAP3, CPB2, SMAD7, TLE4,
MET, HBB, ACVR1, ABCC4, CD4, HSD11B2, SRSF3, WDR77, KLK12, PRMT8, VEGFA, PRMT1, AVPR2, RUNX1, NSUN2, IWS1, PRMT5, RUNX2, PRMT2, F2, E2F1, HNRNPU, JMJD6, SLC7A2, TAF15,
CIITA, PLAT, GH1, CARM1, RAD50, POLB, TNFRSF1B, FTL, WNT7A, SP4, BTRC, SRD5A2, RHCE, TLR2, STAT1, MMP20, FRMD7, FUS, PTCH1, COMT, LDB1, PDCD6, RFX5, CLNS1A, TSFM,
SLC6A2, THBD, HSP90AA1, KRT12, SLC30A8, COL7A1, TNF, IMPDH1, LAIR1, GRIN1, PCNA, COL18A1, BTG2, TRDMT1, NR1H4, SKI, ERBIN, ARG2, COL9A2, SCN4A, RELA, TP63, NFE2L2, RXFP3, SLC12A3,
PAF1, AR, NEIL1, EIF5, DEFA1, RAF1, SMAD3, ANK2, EGR1, SIN3A, SRC, PDCD6IP, WDR5, SLC25A13, F8, CLN3, CACNA1S, CRY1, RAP1GAP, KIF5A, ISG15, F5, PADI2, TACSTD2, RIOK1,
GFAP, TF, NDUFAF7, CRYAA, SMN1, C1QBP, NOS3, NDUFA9, HNRNPA2B1, FBXO11, MAPK1, EDA, HNF1A, TNFRSF1A, RPS2, OXT, NPM1, TTPA, PAX9, SCN5A, ALB, FEN1, RYR2, PSIP1, HIF1A,
PRMT3, KMT2A, ADRB2, CHTOP, NCOA3, KCTD7, FMR1, ENAM, BTG1, SLC7A1, RPL13A, TP53, LMNA, PROC, ADRB3, CFTR, IRAK1, KLK14
